OGFOD2 (Homo sapiens): relations recorded in MSigDB transcription factor motif sets

OGFOD2 has its expression controlled by E2F1; MYOD1; NHLH1; REPIN1; UBP1.